GO term: respiratory burst involved in defense response
Species: Arabidopsis thaliana
Database: Gene Ontology annotations
Description: A phase of elevated metabolic activity, during which oxygen consumption increases made as part of a defense response ; this leads to the production, by an NADH dependent system, of hydrogen peroxide (H2O2), superoxide anions and hydroxyl radicals.
Identifier: GO:0002679
Parent terms: is a immune effector process; is a respiratory burst; part of defense response
Aspect: biological process
Evidence codes: IBA biological aspect of ancestor; IEA electronic annotation; IGI genetic interaction; IMP mutant phenotype

Genes annotated directly (5):
- PBS2 (cysteine and histidine-rich domain-containing protein RAR1): involved in, IMP PMID:12034891; IMP PMID:12034893
- PUB22 (plant U-box 22): acts upstream of or within, IGI with PUB23, PUB24 PMID:18771922 | involved in, IBA; IEA
- PUB23 (plant U-box 23): acts upstream of or within, IGI with PUB24, PUB22 PMID:18771922 | involved in, IBA; IEA
- PUB24 (E3 ubiquitin-protein ligase PUB24-like protein): acts upstream of or within, IGI with PUB23, PUB22 PMID:18771922 | involved in, IBA
- RBOH F (respiratory burst oxidase protein F): acts upstream of or within, IMP PMID:18790995
